Organism: Mus musculus
Source: PanglaoDB
Organ: Kidney
Germ layer: Mesoderm

Canonical markers (1):
Ren1

Other markers (6):
Trpv4, Cnn1, Acta2, Th, Myh11, Akr1b7

Cell type: Juxtaglomerular cells
